# voltage-gated potassium channel activity involved in ventricular cardiac muscle cell action potential repolarization

Organism: Homo sapiens
Source: miEAA, miRPathDB GO Molecular function mature

microRNAs (4):
- hsa-miR-133a-3p
- hsa-miR-28-5p
- hsa-miR-3139
- hsa-miR-708-5p
